Organism: Mus musculus
Source: MSigDB 2026.2.Mm, Mammalian Phenotype Ontology

Members (25):
Cstf2t, Ccdc157, Ccdc183, Amph, Tssk3, Henmt1, Rbp4, Lrguk, Mkrn2, Ccer1, Sox8, Asb17, Kpna6, Cetn1, Katnal2, Tnf, Arl2bp, Etv5, Fbxo24, Baz1a, Spem2, Ahr, Chd5, Ehd1, Ccdc42

Set: MP_IMPAIRED_SPERMIATION
reduced ability or inability to release mature spermatids from the supporting Sertoli cells into the lumen of seminiferous tubules prior to their passage to the epididymis
Exact source: MP:0014684
